Organism: Homo sapiens
Source: ChEA3 tissue library, muscle
Content: genes co-expressed with the factor in samples of this tissue

Co-expressed genes (300):
USP8, ZNF347, FCRL2, LRRC57, EFCAB11, NME7, ZNF583, ZNF426, ACBD7, CA5A, METTL8, TSPAN10, FAM221A, ZNF562, DNTTIP2, NPFFR1, NAALADL2, GYG2P1, SPINK9, ZNF101, RP5-1000K24.2, WHAMMP3, SLC38A6, ZNF675, ADH4,
ZNF766, ALG11, KIR3DX1, DISP2, THUMPD1, DNAH7, ZNF26, EYS, KCNJ15, HERC2P5, SSTR2, CCDC144A, ZNF430, CA5B, HERC2P8, ZNF470, ZNF506, KIF6, FRRS1L, SFT2D2, OR7D2, CTB-134H23.3, CCDC148, PUS7L, KRABD5,
ZNF200, TBC1D32, EFHC1, ZBTB8B, TRPM3, TEX9, CYP4F8, ZNF37A, ZNF765, ZNF665, MRPS17P1, TCAF2, PPIP5K2, ODF2L, SLFN12L, DZANK1, CCDC171, ZNF527, SIGLEC10, CLN5, SLC35E3, C2orf81, LINC02898, MTO1, AC073065.3,
CCDC30, CRYBB2P1, TYW5, ALPK1, ZNF225, ZNF788P, TSLIG3C, ZNF493, RP11-307A17.2, NIBAN3, ZNF891, ZKSCAN3, ZNF480, HELB, ZNF674, RP11-47I22.4, CCDC122, RP11-749H20.3, EIF4E, SHC4, HTN3, RP11-153M7.3, RP11-111M22.2, MTAP, PPP5D1P,
CDKL5, MMS22L, ZNF793, ZNF585B, SLC27A5, ORC4, GNRHR2, SPEF2, NOX5, TDRD12, GLIPR1L2, TCTN1, KLRD1, SRD5A1, NAPG, MPLKIP, HYKK, RILPL2, ZFP82, XRCC2, ZBTB8A, ZNF713, C12orf76, SPC25, ZNF382,
SPATA6L, PDE12, FAM228B, CFAP69, SLC19A4P, ASB3, ITK, ZNF826P, ZSCAN30, HSD17B2, RPAP2, TMEM212, MACC1, LCLAT1, SLC44A3-AS1, XKR9, WDPCP, EFCAB6, NWD1, CEP43, INTU, KYNU, ADAMTSL3, PCDHA4, FUT9,
ZNF490, ZNF37BP, SULT1B1, C4orf36, SPN, SACK1F, CTRC, PACRGL, MTRFR, UNC80, AC008072.1, ZNF519, ZNF780A, ATP9B, EFCAB3, FRK, AL023806.1, KPNA5, HTRA4, PLPP2, UGT1A1, MTCO1P25, C8orf34, REDIC1, OLA1P3,
ZNF670-ZNF695, KIAA2012, CCDC144BP, EPS15P1, ANKRD36BP2, SLC13A5, FSIP2, BEND2, CFAP54, SLC26A8, EPPIN, CCDC125, MOBP, ASTN2, KCNMB3, BLOC1S6, GFI1B, NEDD4, NOPCHAP1, PDE6A, RASEF, PGBD2, MIPOL1, FAM241A, TBC1D8B,
GSTO2, ZDHHC15, FTO, OR4A14P, GPALPP1, IRAK1BP1, TMEM45A, RP11-15G8.1, RP11-10O17.1, GPR82, IQCF3, RP11-536C10.3, MYT1L, HRG, FAM227A, LRRC74B, RP11-153I24.5, RAD51D, HTN1, TPH2, MGAT4C, MORC4, KIAA1328, PARP15, HINFP,
AP1S3, ZNF471, ANXA13, TTC39B, MORN3, RP11-74M13.4, SLC25A53, SCLY, SLC9A4, AP002962.1, GLRA3, SCIN, NOS2P3, IYD, RP11-44F14.1, ZNF99, RP11-226E21.4, NANOGP1, MAB21L3, CYP3A5, LDHAL6CP, WHAMMP2, CCR4, CCDC169, KCNV1,
RP11-402K9.1, LRRD1, FAM120C, ADGRF1, GSG1, GOLGA6L22, SLC28A2, USP33, MARVELD3, CFAP92, SCD5, RP11-169L17.3, RP11-566K19.12, NANOG, ZNF716, GRAMD4P3, GALR1, AC008132.13, SLC35A3, CYB5R4, ZNF557, C4BPB, MCF2L2, ZNF773, POTEC,
SLC12A1, POLN, ZFP14, OR7E94P, ACSM2A, SLCO1A2, HLA-L, DCDC1, FCRL5, ZC3H11D, SLC14A2, ARHGAP42P4, SPIRE2, ZNF396, CFAP74, SULT1C5P, RDH16, OLA1P2, ZNF626, AIPL1, CCDC90B, LILRA2, PEX26, CHST6, RP11-124L9.2

Transcription factor: ZNF829 (zinc finger protein 829)
